GroEL-GroES complex
Escherichia coli K-12, Gene Ontology annotations

Bacterial chaperonin complex consisting of a heptameric 10kDa chaperonin subunit GroES and a tetradecameric (2x7) 60kDa chaperonin subunit GroEL. The 60kDa subunit possesses ATPase activity while the holo-enzyme is responsible for the correct folding of proteins.

Identifier: GO:1990220
Parent terms: is a chaperonin ATPase complex
Aspect: cellular component
Evidence codes: IBA biological aspect of ancestor; IDA direct assay; IPI physical interaction

Genes annotated directly (2):
- groL (chaperonin GroEL): part of, IPI PMID:15313620; IDA PMID:9285585; IBA
- groS (cochaperonin GroES): part of, IPI PMID:15313620; IDA PMID:9285585
